# glycolate transmembrane transport

Organism: Escherichia coli K-12
Source: Gene Ontology annotations
Aspect: biological process
Evidence codes: IEA electronic annotation

The process in which glycolate is transported across a membrane. Glycolate is the anion of hydroxyethanoic acid (glycolic acid).

Genes annotated directly (3):
- actP (acetate/glycolate:cation symporter): involved in, IEA
- glcA (glycolate/lactate:H(+) symporter GlcA): involved in, IEA
- lldP (lactate/glycolate:H(+) symporter LldP): involved in, IEA

Identifier: GO:0097339
Synonyms: glycolate membrane transport
Parent terms: is a glycolate transport; is a carboxylic acid transmembrane transport
